Compound: BH3I-1
Species: Homo sapiens
Database: Probes & Drugs

Targets (9):
- FTL (ferritin light chain): biochemical pActivity 4.5
- BAK1 (BCL2 antagonist/killer 1): biochemical pActivity 4.22
- KMT2A (lysine methyltransferase 2A): biochemical pActivity 4.65
- FFP: biochemical pActivity 5.05
- MCL1 (MCL1 apoptosis regulator, BCL2 family member): biochemical pActivity 4.22
- BCL2 (BCL2 apoptosis regulator): biochemical pActivity 5.62
- BCL2L1 (BCL2 like 1): biochemical pActivity 5.06; cellular pActivity 5.62
- RORC (RAR related orphan receptor C): biochemical pActivity 5.6
- MEN1 (menin 1): biochemical pActivity 4.65
